Organism: Homo sapiens
Source: Rat Genome Database disease ontology annotations
Evidence codes: IAGP association of genotype and phenotype

Genes annotated directly (1):
- PLAAT3 (phospholipase A and acyltransferase 3): IAGP from ClinVar; IAGP from OMIM; IAGP from ClinVar PMID:25741868

Disease: Familial Partial Lipodystrophy Type 9
An autosomal recessive metabolic disorder characterized by the loss of adipose tissue resulting in a lean appearance with muscular hypertrophy, usually most apparent in the limbs and trunk. Caused by homozygous mutation in the PLAAT3 gene on chromosome 11q12.
Identifier: DOID:9008877
Synonyms: FPLD9
Parent terms: is a familial partial lipodystrophy
